Organism: Canis lupus familiaris
Source: Gene Ontology annotations
Aspect: biological process
Evidence codes: IEA electronic annotation

Genes annotated directly (2):
- FGF4 (fibroblast growth factor 4): involved in, IEA
- GDF5: involved in, IEA

GO term: chondroblast differentiation
The process in which a mesenchymal cell, acquires specialized structural and/or functional features of a chondroblast. Differentiation includes the processes involved in commitment of a cell to a chondroblast fate. A chondroblast is a precursor cell to chondrocytes.
Identifier: GO:0060591
Parent terms: is a cell differentiation; part of cartilage development
